Disease: Mass of body region
Species: Homo sapiens
Database: DisGeNET, all sources
UMLS: C0577573
Class: Sign or Symptom

Score below 0.1, mostly text-mined (22):
SOST, LRP5, ACHE, APOE, CTNNB1, CYP21A2, DHFR, EXT1, GDF1, GFAP, IL6, IL6ST, KRT18, MDM2, GNE, RNH1, TNF, TP53, LRPPRC, PPP1R13L, SIRT1, SHC3
